Radial Polydactyly
Homo sapiens, Harmonizome dataset DisGeNET Gene-Disease Associations

Link: https://www.disgenet.org/browser/0/1/0/C0345354
Set type: disease
Association: gene-disease associations curated from genetic association studies
Measurement: genetic association by data aggregation from genome-wide association and other genetic association studies

Genes (48):
- AGO2 (argonaute RISC catalytic component 2)
- C2CD3 (C2 domain containing 3 centriole elongation regulator)
- CCN6 (cellular communication network factor 6)
- CDC45 (cell division cycle 45)
- CEP120 (centrosomal protein 120)
- CILK1 (ciliogenesis associated kinase 1)
- COLEC10 (collectin subfamily member 10)
- CPLANE1 (ciliogenesis and planar polarity effector complex subunit 1)
- CTU2 (cytosolic thiouridylase subunit 2)
- DYNC2I1 (dynein 2 intermediate chain 1)
- ETV4 (ETS variant transcription factor 4)
- ETV5 (ETS variant transcription factor 5)
- FAM149B1 (family with sequence similarity 149 member B1)
- FBXW11 (F-box and WD repeat domain containing 11)
- FGF10 (fibroblast growth factor 10)
- FGFR2 (fibroblast growth factor receptor 2)
- FGFR3 (fibroblast growth factor receptor 3)
- FLNA (filamin A)
- GATA6 (GATA binding protein 6)
- GLI3 (GLI family zinc finger 3)
- HNRNPU (heterogeneous nuclear ribonucleoprotein U)
- HPD (4-hydroxyphenylpyruvate dioxygenase)
- IFT43 (intraflagellar transport 43)
- IFT57 (intraflagellar transport 57)
- INTU (inturned planar cell polarity protein)
- KIAA0586 (KIAA0586)
- KIAA0753 (KIAA0753)
- KIF7 (kinesin family member 7)
- KMT2A (lysine methyltransferase 2A)
- LMBR1 (limb development membrane protein 1)
- MEGF8 (multiple EGF like domains 8)
- MNX1 (motor neuron and pancreas homeobox 1)
- MSX1 (msh homeobox 1)
- NEK9 (NIMA related kinase 9)
- NOM1 (nucleolar protein with MIF4G domain 1)
- OFD1 (OFD1 centriole and centriolar satellite protein)
- PDE6D (phosphodiesterase 6D)
- PITX1 (paired like homeodomain 1)
- PUF60 (poly(U) binding splicing factor 60)
- RAD51 (RAD51 recombinase)
- SALL4 (spalt like transcription factor 4)
- SHH (sonic hedgehog signaling molecule)
- SMO (smoothened, frizzled class receptor)
- TCTN3 (tectonic family member 3)
- TMEM216 (transmembrane protein 216)
- TULP3 (TUB like protein 3)
- VSX1 (visual system homeobox 1)
- ZSWIM6 (zinc finger SWIM-type containing 6)
